positive regulation of cAMP-dependent protein kinase activity (GO:2000481)
Homo sapiens, miEAA, GO Annotations indirect mature

microRNAs (108):
hsa-let-7c-5p, hsa-miR-1-3p, hsa-miR-10a-5p, hsa-miR-10b-5p, hsa-miR-124-3p, hsa-miR-126-3p, hsa-miR-1273h-5p, hsa-miR-1277-5p, hsa-miR-128-3p, hsa-miR-132-3p, hsa-miR-133b, hsa-miR-138-5p, hsa-miR-142-5p, hsa-miR-149-3p, hsa-miR-149-5p, hsa-miR-155-3p, hsa-miR-155-5p, hsa-miR-181a-5p, hsa-miR-181b-5p, hsa-miR-181c-5p, hsa-miR-18a-3p, hsa-miR-190a-3p, hsa-miR-192-5p, hsa-miR-199a-5p, hsa-miR-199b-5p,
hsa-miR-19a-3p, hsa-miR-19b-3p, hsa-miR-200c-3p, hsa-miR-204-5p, hsa-miR-21-5p, hsa-miR-214-5p, hsa-miR-215-5p, hsa-miR-216a-5p, hsa-miR-217-5p, hsa-miR-218-5p, hsa-miR-22-3p, hsa-miR-221-3p, hsa-miR-23b-3p, hsa-miR-29b-2-5p, hsa-miR-29c-3p, hsa-miR-30b-3p, hsa-miR-30c-1-3p, hsa-miR-30c-2-3p, hsa-miR-3122, hsa-miR-3165, hsa-miR-32-5p, hsa-miR-331-3p, hsa-miR-335-3p, hsa-miR-335-5p, hsa-miR-339-5p,
hsa-miR-34a-3p, hsa-miR-34a-5p, hsa-miR-3620-3p, hsa-miR-363-5p, hsa-miR-3689a-3p, hsa-miR-3689b-3p, hsa-miR-3689c, hsa-miR-373-3p, hsa-miR-383-3p, hsa-miR-3913-5p, hsa-miR-3942-3p, hsa-miR-423-5p, hsa-miR-4290, hsa-miR-4474-5p, hsa-miR-449a, hsa-miR-449b-5p, hsa-miR-450a-1-3p, hsa-miR-452-3p, hsa-miR-4720-5p, hsa-miR-4728-5p, hsa-miR-4747-3p, hsa-miR-488-5p, hsa-miR-5002-5p, hsa-miR-5011-5p, hsa-miR-520c-3p,
hsa-miR-543, hsa-miR-548at-5p, hsa-miR-6072, hsa-miR-6083, hsa-miR-615-3p, hsa-miR-642a-5p, hsa-miR-6513-5p, hsa-miR-6514-3p, hsa-miR-659-3p, hsa-miR-6734-3p, hsa-miR-6745, hsa-miR-6748-3p, hsa-miR-6752-3p, hsa-miR-6779-5p, hsa-miR-6780a-5p, hsa-miR-6785-5p, hsa-miR-6788-5p, hsa-miR-6799-5p, hsa-miR-6806-5p, hsa-miR-6811-3p, hsa-miR-6883-5p, hsa-miR-6886-3p, hsa-miR-6891-3p, hsa-miR-7106-3p, hsa-miR-7106-5p,
hsa-miR-7113-3p, hsa-miR-7152-3p, hsa-miR-8066, hsa-miR-887-5p, hsa-miR-9-5p, hsa-miR-92a-3p, hsa-miR-92b-3p, hsa-miR-938
